Gene list: PMC7884075 F4
Species: Homo sapiens
Database: Enrichr library PFOCR Pathways 2023
Study: PMC7884075
Set type: genes read from a pathway figure of a published paper
Resource: https://pfocr.wikipathways.org/

Genes (45):
- SOCS2 (suppressor of cytokine signaling 2)
- MAP3K4 (mitogen-activated protein kinase kinase kinase 4)
- INSL6 (insulin like 6)
- JAK2 (Janus kinase 2)
- AKT3 (AKT serine/threonine kinase 3)
- RAB26 (RAB26, member RAS oncogene family)
- MAPKAP1 (MAPK associated protein 1)
- IGF2 (insulin like growth factor 2)
- RAB5B (RAB5B, member RAS oncogene family)
- IGF1R (insulin like growth factor 1 receptor)
- GH1 (growth hormone 1)
- MRAS (muscle RAS oncogene homolog)
- IGFBP3 (insulin like growth factor binding protein 3)
- GHR (growth hormone receptor)
- GH2 (growth hormone 2)
- THRA (thyroid hormone receptor alpha)
- SH2B1 (SH2B adaptor protein 1)
- RIN2 (Ras and Rab interactor 2)
- IRS1 (insulin receptor substrate 1)
- PIK3CA (phosphatidylinositol-4,5-bisphosphate 3-kinase catalytic subunit alpha)
- INSL4 (insulin like 4)
- AK3 (adenylate kinase 3)
- MAPK3 (mitogen-activated protein kinase 3)
- IRS2 (insulin receptor substrate 2)
- IGF1 (insulin like growth factor 1)
- PAPPA2 (pappalysin 2)
- INS2
- MAP4K1 (mitogen-activated protein kinase kinase kinase kinase 1)
- TYK2 (tyrosine kinase 2)
- SHC1 (SHC adaptor protein 1)
- GHSR (growth hormone secretagogue receptor)
- MAPK8IP3 (mitogen-activated protein kinase 8 interacting protein 3)
- PTEN (phosphatase and tensin homolog)
- RAF1 (Raf-1 proto-oncogene, serine/threonine kinase)
- FOXO3 (forkhead box O3)
- MAK (male germ cell associated kinase)
- INS (insulin)
- IGF2R (insulin like growth factor 2 receptor)
- STAT3 (signal transducer and activator of transcription 3)
- JAK1 (Janus kinase 1)
- RAB3D (RAB3D, member RAS oncogene family)
- RAB3IL1 (RAB3A interacting protein like 1)
- RASA2 (RAS p21 protein activator 2)
- RABEP2 (rabaptin, RAB GTPase binding effector protein 2)
- IGFALS (insulin like growth factor binding protein acid labile subunit)
